GO0043949 regulation of camp mediated signaling
Mus musculus, miEAA, miRWalk GO mature

microRNAs (4):
mmu-miR-7b-5p, mmu-miR-9-5p, mmu-miR-541-5p, mmu-miR-297a-5p
